Organism: Pseudomonas aeruginosa PAO1
Source: Gene Ontology annotations
Aspect: biological process
Evidence codes: IEA electronic annotation

Genes annotated directly (2):
- amn (AMP nucleosidase): involved in, IEA
- PA3004 (S-methyl-5'-thioinosine phosphorylase): involved in, IEA

Further genes annotated to more specific terms (10):
- mtnC
- PA3169 (methylthioribose-1-phosphate isomerase)
- PA0013 (hypothetical protein)
- pyrE (orotate phosphoribosyltransferase)
- PA1683 (methylthioribulose-1-phosphate dehydratase)
- PA1746 (hypothetical protein)
- nuh (nonspecific ribonucleoside hydrolase)
- PA1684 (acireductone dioxygenase)
- sahH (adenosylhomocysteinase)
- PA2499 (deaminase)

GO term: nucleoside metabolic process
The chemical reactions and pathways involving a nucleoside, a nucleobase linked to either beta-D-ribofuranose (a ribonucleoside) or 2-deoxy-beta-D-ribofuranose, (a deoxyribonucleoside), e.g. adenosine, guanosine, inosine, cytidine, uridine and deoxyadenosine, deoxyguanosine, deoxycytidine and thymidine (= deoxythymidine).
Identifier: GO:0009116
Synonyms: nucleoside metabolism
Parent terms: is a nucleobase-containing small molecule metabolic process; is a carbohydrate derivative metabolic process
Child terms with annotated genes: pyrimidine nucleoside metabolic process (2); ribonucleoside metabolic process (8); nucleoside biosynthetic process (3); nucleoside catabolic process (2); purine nucleoside metabolic process (9)
